Organism: Homo sapiens
Source: miEAA, miRPathDB GO Biological process mature

microRNAs (16):
hsa-let-7b-5p, hsa-miR-125a-5p, hsa-miR-223-3p, hsa-miR-194-5p, hsa-miR-29b-3p, hsa-miR-4804-3p, hsa-miR-200c-3p, hsa-miR-302a-5p, hsa-miR-5681b, hsa-miR-452-5p, hsa-miR-4720-3p, hsa-miR-6800-5p, hsa-miR-34a-5p, hsa-miR-429, hsa-miR-26a-5p, hsa-miR-200b-3p

microRNA set: modulation by host of viral transcription
